GO term: developmental process involved in reproduction
Species: Canis lupus familiaris
Database: Gene Ontology annotations
Description: A developmental process in which a progressive change in the state of some part of an organism, germline or somatic, specifically contributes to its ability to form offspring.
Identifier: GO:0003006
Parent terms: is a reproductive process; is a developmental process
Child terms with annotated genes: antral ovarian follicle growth (2); cumulus cell differentiation (2); oocyte growth (2); oocyte maturation (11); acrosome assembly (20); Mullerian duct regression (1); maternal placenta development (6); germ cell development (175); spermatogenesis (235); sperm axoneme assembly (27); sperm individualization (2); oocyte construction (7); oocyte axis specification (7); gonadal mesoderm development (1); sex determination (7); sex differentiation (82); oocyte differentiation (23); genitalia morphogenesis (4); oviduct epithelium development (1); development of primary sexual characteristics (69); decidualization (6); sperm capacitation (19); spermatid differentiation (124); reproductive structure development (76); Sertoli cell differentiation (3); Sertoli cell development (1); Sertoli cell fate commitment (1); prostate gland morphogenesis (2); cell differentiation involved in embryonic placenta development (5); prostate gland growth (2); prostate gland epithelium morphogenesis (1); prostate gland stromal morphogenesis (1); epithelial cell differentiation involved in prostate gland development (1); uterus morphogenesis (2); paramesonephric duct development (2); sperm flagellum assembly (38); spermatid cytoplasm removal during spermiation of flagellated sperm (1)
Aspect: biological process
Further genes annotated only to more specific terms: 360
Evidence codes: IEA electronic annotation

Genes annotated directly: involved in, IEA (5):
BCL2L2 CSF1 DEDD FEM1B MKKS
